Organism: Homo sapiens
Source: Harmonizome dataset HMDB Metabolites of Enzymes
Set type: metabolite
Association: protein-metabolite associations by manual literature curation
Measurement: association by literature curation

Genes (34):
LIPF, APOA1, DGAT1, APOA4, PNLIPRP2, CD36, CPT1B, DGAT2, LPL, APOC3, CES1, CPT2, CETP, APOB, PNPLA3, PNLIP, CPT1A, LIPG, APOE, APOA5, PLB1, CEL, MTTP, PNLIPRP1, LIPE,
LIPC, MOGAT1, LIPA, MOGAT3, MGLL, P4HB, MOGAT2, SLC27A1, PNPLA4

Gene set: TG(20:2n6/22:5(4Z,7Z,10Z,13Z,16Z)/20:5(5Z,8Z,11Z,14Z,17Z))
Link: http://www.hmdb.ca/metabolites/HMDB53559
